# Leydig Precursor Cell Fetal Gonad Human

Organism: Homo sapiens
Source: Enrichr library CellMarker 2024
Set type: marker genes of a cell type
Resource: http://bio-bigdata.hrbmu.edu.cn/CellMarker/

Genes (221):
ABLIM1, ADAMTS1, ADD3, AK1, ALDH1A3, ANGPT2, ANGPTL1, ARHGAP28, BCHE, BGN, BICC1, C1QTNF7, C1R, C1S, C7, CALD1, CALU, CAPN5, CCDC102B, CCND3, CDC42EP1, CDH11, CERCAM, CFH, CHSY1,
CLEC11A, CNN3, COL14A1, COL15A1, COL1A1, COL3A1, COL4A5, COL5A1, COL5A2, COL6A1, COL6A2, COLEC11, CPXM1, CRABP2, CRISPLD2, CRTAP, CTSC, CXCL12, CYBRD1, CYP1B1, DCN, DLK1, DYNLL1, EBF1, EDNRA,
EDNRB, EEF1A1, EEF1G, EFEMP2, EGFLAM, EHD2, ELN, EMP2, ENC1, ENG, F10, FAM114A1, FBLIM1, FBN1, FBN2, FBXO17, FCGRT, FKBP7, FLRT2, FSTL1, FSTL5, FXYD1, FXYD6, GCSH, GLT8D2,
GOLIM4, GPC3, GSTM2, GSTM5, GULP1, HIF3A, HNRNPA1, HOXD8, HSPB6, IFI16, IGF1, IGFBP4, IGFBP5, INHBA, INSIG1, ISLR, ITGA11, ITM2C, KANK2, KDELR2, LAMA2, LHFPL2, LHFPL6, LHX9, LIFR,
LITAF, LOXL2, LRRC17, LRRN3, LSAMP, LTBP4, MATN2, MCTP2, MDK, MEST, MFAP2, MFAP4, MMP2, MRC2, MRPS12, MSC, MXRA8, MYADM, NDRG2, NEFL, NEGR1, NELL1, NID1, NLGN1, NPM1,
NR2F2, NRK, OGN, OLFML1, OLFML3, OSER1, OSR2, PCDH18, PCDH9, PDE5A, PDGFRA, PDGFRB, PHLDA1, PKDCC, PLA2G5, PLAC1, PLAC9, PLAGL1, PLIN2, PLOD1, PLPP3, PMP22, POSTN, PPFIA2, PPP1R12A,
PTCH1, PTCH2, PXDN, RAB34, RARRES2, RBFOX2, RBMS3, RCAN1, RCAN3, RIMS2, RND3, RNF24, RPL10, RPL10A, RPL12, RPL13, RPL13A, RPL15, RPL17, RPL18A, RPL22, RPL24, RPL31, RPL34, RPL5,
RPL6, RPL7, RPL8, RPL9, RPLP0, RPS18, RPS19, RPS23, RPS24, RPS27A, RPS3A, RPS5, RPS6, RPS7, SCG5, SCN2A, SELENOM, SELENOW, SEMA5A, SERPINE2, SERPINH1, SMOC2, SNAI2, SPARCL1, SPATS2L,
SRPX, SSBP2, STC1, SULF1, SYT1, TCF21, TCIM, TFPI, THY1, TIMP3, TMEM98, TMSB4X, TPM1, TPM2, TSC22D3, TSHZ2, UBA2, VIM, WNT5A, ZFP36L1, ZFP36L2
